immunodeficiency 13
Rattus norvegicus, Rat Genome Database disease ontology annotations

A T cell deficiency characterized by decreased CD4 T-lymphocyte counts that has material basis in heterozygous mutation in the UNC119 gene on chromosome 17q11.2.

Identifier: DOID:0111987
Synonyms: IMD13
Parent terms: is a autosomal dominant disease; is a T cell deficiency
Evidence codes: ISO sequence orthology

Genes annotated directly (1):
- Unc119 (unc-119 lipid binding chaperone): ISO from OMIM; ISO from ClinVar PMID:25741868
